# olfactory bulb interneuron development (GO:0021891)

Organism: Mus musculus
Source: miEAA, GO Annotations indirect mature

microRNAs (19):
mmu-miR-1192, mmu-miR-124-3p, mmu-miR-136-5p, mmu-miR-146a-5p, mmu-miR-148a-3p, mmu-miR-148b-3p, mmu-miR-152-3p, mmu-miR-17-5p, mmu-miR-181a-5p, mmu-miR-19b-3p, mmu-miR-223-3p, mmu-miR-26a-5p, mmu-miR-297a-5p, mmu-miR-301b-3p, mmu-miR-3065-5p, mmu-miR-30e-5p, mmu-miR-340-5p, mmu-miR-495-3p, mmu-miR-541-5p
